# Mental Retardation

Organism: Homo sapiens
Source: Enrichr library DisGeNET
Set type: genes associated with a disease
Resource: https://www.disgenet.org

Genes (1153):
AAAS, AASS, ABCA1, ABCA4, ABCC8, ABCG2, ABHD5, ACAT1, ACD, ACSL4, ACTA2, ACTB, ACTG1, ADAMTS3, ADAT3, ADGRG1, ADNP, ADSL, AFF2, AFF4, AFG2A, AGA, AGBL5, AGFG1, AGPAT2,
AGTR2, AHCY, AHDC1, AHI1, AHSG, AIFM1, AKT1, AKT3, ALDH18A1, ALDH3A2, ALDH4A1, ALDH5A1, ALDH7A1, ALDOB, ALG13, ALG2, ALOX12B, ALOXE3, ALX1, ALX3, AMH, AMHR2, AMMECR1, AMT, ANK1,
ANK3, ANKRD1, ANKRD11, ANOS1, ANXA1, AP1S1, AP1S2, AP5Z1, APC, APC2, APOE, APP, AQP2, AR, ARCN1, ARFGEF2, ARG1, ARHGAP1, ARHGAP26, ARHGAP31, ARHGDIA, ARHGEF18, ARHGEF6, ARHGEF9, ARID1A,
ARID1B, ARID2, ARL13B, ARL2BP, ARL6, ARMC9, ARSA, ARSD, ARX, ASAH1, ASCL1, ASL, ASPA, ASPM, ASS1, ASXL2, ATAD3A, ATCAY, ATP1A2, ATP1A3, ATP5F1E, ATP6AP2, ATP6V0A2, ATP7A, ATP7B,
ATP8A2, ATR, ATRIP, ATRX, AUTS2, AVPR2, B3GALNT2, B3GLCT, B4GAT1, B9D1, BAZ1B, BBIP1, BBS1, BBS10, BBS12, BBS2, BBS4, BBS5, BBS7, BBS9, BCAP31, BCAS4, BCKDHA, BCKDHB, BCKDK,
BCL11A, BCL11B, BCOR, BCR, BCS1L, BDNF, BEST1, BRAF, BRCA2, BRD2, BRF1, BRIP1, BRPF1, BSCL2, BSND, BUB1, BUB1B, BUB3, C12orf57, C2CD3, CA2, CA4, CA8, CADM1, CANT1,
CASK, CAT, CAV1, CBLL2, CBS, CC2D1A, CC2D2A, CCBE1, CCDC22, CCDC88C, CD38, CD59, CD96, CDC42, CDC42BPA, CDCA5, CDCA7, CDH15, CDH23, CDHR1, CDK13, CDK5, CDK5R1, CDK5RAP2, CDK6,
CDKL5, CENPE, CEP104, CEP120, CEP152, CEP290, CEP41, CEP57, CEP63, CERKL, CERS1, CERT1, CFAP418, CHAMP1, CHD2, CHD4, CHD7, CHKB, CHL1, CHMP1A, CHRNA7, CIB2, CIT, CKAP2L, CLCN4,
CLCNKA, CLCNKB, CLIP2, CLK2, CLN3, CLN5, CLN8, CLPB, CLRN1, CNGA1, CNGB1, CNKSR2, CNNM2, CNTN4, CNTNAP2, COA5, COA7, COA8, COG5, COG6, COG8, COL3A1, COL4A1, COLEC10, COLEC11,
COQ2, COX10, COX14, COX15, COX20, COX6B1, COX8A, CPAP, CPLANE1, CPS1, CRADD, CRB1, CRBN, CREBBP, CRKL, CRPPA, CRX, CSNK2A1, CSPP1, CTCF, CTDP1, CTNNB1, CTNND2, CTSA, CUL4B,
CWC27, CWF19L1, CYB5R3, CYP24A1, CYP27A1, D2HGDH, DAG1, DBN1, DBT, DCAF17, DCHS1, DCR, DCX, DDHD2, DDX11, DDX3X, DDX59, DEAF1, DEL11P13, DES, DGCR2, DGCR6, DGCR8, DHCR24, DHCR7,
DHDDS, DICER1, DIO2, DIP2B, DIPK2A, DIPK2B, DIS3L2, DKC1, DLD, DLG3, DLX1, DLX2, DMD, DMXL2, DNA2, DNAJC19, DNAJC21, DNAJC6, DNM1, DNMT3A, DNMT3B, DOCK8, DOP1B, DPAGT1, DPH1,
DPP6, DPYD, DPYS, DRD2, DSCAM, DUOX2, DUOXA2, DVL1, DYM, DYNC1H1, DYRK1A, EBF3, EBP, EDC3, EED, EEF1A2, EFL1, EFNB1, EFTUD2, EHMT1, EIF2AK3, EIF2S3, ELN, ELP4, EMC1,
ENOPH1, ENTPD1, EP300, EPG5, ERCC2, ERCC3, ERCC4, ERCC5, ERCC6, ERCC8, ESCO2, ESS2, ETHE1, ETS2, EXT1, EXTL3, EYA1, EYS, EZH2, F9, FA2H, FAM111A, FAM161A, FAM20A, FANCA,
FANCB, FANCC, FANCD2, FANCE, FANCF, FANCG, FANCI, FANCL, FANCM, FAR1, FASTKD2, FAT4, FBN1, FBXO31, FCN2, FGD1, FGF13, FGFR1, FGFR2, FGFR3, FKRP, FKTN, FLI1, FLII, FLNA,
FLNB, FMN2, FMR1, FMR1-IT1, FOLR1, FOS, FOSL1, FOXC1, FOXE1, FOXG1, FOXI1, FOXP1, FOXRED1, FRA12A, FRAS1, FREM2, FRG1, FRMD4A, FRMPD4, FRRS1L, FSCN2, FSIP1, FTCD, FTSJ1, FUCA1,
FUS, FXN, FXR1, G6PD, GABBR2, GABRA1, GABRB3, GABRD, GAD1, GALE, GALT, GAMT, GAN, GATA1, GATA6, GATM, GBE1, GCHFR, GCK, GCSH, GDI1, GDI2P1, GGT1, GJA1, GJA5,
GJA8, GK, GLB1, GLDC, GLUD1, GLYCTK, GMPPA, GMPPB, GNAQ, GNAS, GNB1, GNB5, GNPAT, GNPTAB, GNS, GORAB, GPC3, GPD2, GPI, GPR88, GPT2, GRIA3, GRIA4, GRIK2, GRIK4,
GRIN1, GRIN2A, GRIN2B, GRIP1, GRM1, GRM7, GSS, GTF2H5, GTF2I, GTF2IRD1, GUCA1B, GUCY2D, GUSB, H1-4, HACE1, HADH, HBA1, HBA2, HCFC1, HCN1, HDAC4, HDAC8, HECW2, HELLS, HEPACAM,
HERC1, HERC2, HESX1, HGSNAT, HHAT, HIVEP2, HMGB3, HNF1A, HNF4A, HNMT, HNRNPH2, HNRNPK, HNRNPU, HOMER1, HPRT1, HRAS, HSD17B10, HSPG2, HTC2, HTR1A, HUWE1, HYCC1, HYLS1, HYMAI, IARS1,
IDH3B, IDUA, IFIH1, IFT140, IFT172, IFT27, IFT74, IGBP1, IGF1, IGF1R, IKBKG, IL12A, IL1RAPL1, IL1RAPL2, IL6, IMPA1, IMPDH1, IMPG2, INPP5E, INPP5K, IQSEC2, ITGA6, ITGA7, ITGB2, ITGB6,
ITPR1, IYD, KANK1, KANSL1, KAT6A, KAT6B, KATNIP, KCNA2, KCNAB2, KCNC3, KCNJ1, KCNJ10, KCNJ11, KCNK9, KCNQ2, KCTD7, KDM5C, KDM6A, KIAA0586, KIDINS220, KIF11, KIF4A, KIFBP, KIRREL3, KIZ,
KLF8, KLHL15, KLHL7, KLLN, KMT2A, KMT2B, KMT2D, KNL1, KPTN, KRAS, KRT7, KYNU, L1CAM, LAD1, LAMA2, LAMB1, LAMP2, LARGE1, LAS1L, LBX1, LEPR, LEPROT, LGR4, LHX3, LHX4,
LIG4, LIMK1, LINS1, LMNB2, LRAT, LRP2, LYRM7, LYST, LZTFL1, MAD2L2, MAF, MAGEL2, MAK, MAK16, MAN2B1, MANBA, MAOA, MAOB, MAP2K1, MAP2K2, MAPK1, MAPK10, MAPT, MASP1, MBD5,
MBS1, MBTPS2, MCCC1, MCCC2, MCOLN1, MCPH1, MECP2, MED12, MED13L, MED23, MEGF8, MEIS2, MERTK, METTL23, MICOS13, MID2, MINDY3, MIR17HG, MKKS, MKS1, MLXIPL, MMACHC, MMADHC, MMUT, MNAT1,
MOCS1, MPDZ, MPLKIP, MRGPRF, MT-CYB, MT-TK, MT-TN, MT-TS1, MTHFR, MTOR, MTR, MUL1, MVK, MYCN, MYMK, MYO5A, MYO7A, MYT1, MYT1L, NAA10, NACC1, NAGA, NAGLU, NBN, NCOA6,
NDST1, NDUFA10, NDUFA12, NDUFA2, NDUFA9, NDUFAF2, NDUFAF6, NDUFS3, NDUFS4, NDUFS7, NDUFS8, NECTIN1, NEDD4, NEDD4L, NEK2, NELFE, NEU1, NEXMIF, NF1, NFIA, NFIX, NHP2, NHS, NIPBL, NLGN3,
NLGN4X, NLRP3, NONO, NOP10, NPAS3, NPC1, NPC2, NPHP1, NR0B1, NR2E3, NR2F1, NRAS, NRCAM, NRL, NRXN1, NSD1, NSDHL, NSUN2, NT5C2, NTNG1, NTRK1, NUCLEOLIN, NUFIP2, NUP62, NXF5,
NXPH1, OCRL, OFD1, OMG, OPA1, OPA3, OPHN1, ORC1, OTC, P2RY8, PACS1, PAFAH1B1, PAFAH1B3, PAH, PAK3, PALB2, PAPSS2, PARN, PAX1, PAX2, PAX3, PAX6, PC, PCARE, PCCA,
PCCB, PCDH15, PCDH19, PCNT, PDE10A, PDE4D, PDE6A, PDE6B, PDE6G, PDHA1, PDHX, PDP1, PET100, PEX1, PEX12, PEX2, PEX5, PEX6, PEX7, PGAP1, PGAP3, PGK1, PGM3, PHF6, PHF8,
PHGDH, PHOX2B, PIBF1, PIEZO2, PIGL, PIGN, PIGO, PIGV, PIGW, PIK3CA, PIP, PITRM1, PLA2G6, PLAGL1, PLK4, PLP1, PLPBP, PLXNA2, PMM2, PMPCA, PNO1, PNP, PNPLA6, POGZ, POLA1,
POLR1C, POMGNT1, POMGNT2, POMK, POMT1, POMT2, POR, PORCN, POU1F1, PPARG, PPM1D, PPP1R12A, PPP2R1A, PPP2R5D, PPT1, PQBP1, PRCD, PRDM16, PRKAR1A, PRKN, PRMT7, PRODH, PROM1, PROP1, PRPF3,
PRPF31, PRPF4, PRPF6, PRPF8, PRPH2, PRPS1, PRRT2, PRSS12, PSPH, PTBP1, PTCH1, PTCHD1, PTDSS1, PTEN, PTH, PTRH2, PURA, PUS1, PYCR1, QDPR, RAB23, RAB39B, RAB3GAP1, RAB3GAP2, RABEP2,
RAC1, RAD50, RAD51, RAD51C, RAG2, RAI1, RARB, RARS1, RASA1, RB1, RBBP8, RBFOX2, RBM28, RBM8A, RBMS3, RBP3, RCAN1, RDH12, REC8, RECQL4, REEP6, RERE, RET, RFC2, RFT1,
RFWD3, RGR, RGS6, RHO, RIMS2, RIPK4, RLBP1, RLIM, RMRP, RNF113A, RNF125, RNF213, RNPS1, RNU4ATAC, ROM1, ROR2, RP1, RP2, RP9, RPE65, RPGR, RPGRIP1L, RPS6KA3, RRM2B, RSPRY1,
RTEL1, RUBCN, RUNX1T1, RXYLT1, SACS, SAG, SALL1, SAR1B, SASS6, SATB2, SBDS, SC5D, SCAPER, SCLY, SCN1A, SCN2A, SCN3A, SCN8A, SCO1, SDCCAG8, SDHA, SDHB, SDHC, SDHD, SEC23B,
SEMA3E, SEMA4A, SEMA5A, SERAC1, SERPINA4, SETBP1, SETD2, SETD5, SFXN4, SGSH, SH2B1, SHANK2, SHANK3, SHH, SHOC2, SHROOM4, SIL1, SIM2, SIN3A, SIX3, SKI, SLC12A1, SLC12A3, SLC12A5, SLC12A6,
SLC13A5, SLC16A1, SLC16A2, SLC17A5, SLC1A1, SLC1A4, SLC25A12, SLC25A15, SLC26A4, SLC29A3, SLC2A1, SLC35A3, SLC36A2, SLC38A5, SLC39A14, SLC46A1, SLC4A10, SLC4A4, SLC5A5, SLC6A1, SLC6A17, SLC6A19, SLC6A20, SLC6A8, SLC7A14,
SLITRK6, SLX4, SMAD4, SMARCA2, SMARCA4, SMARCB1, SMARCE1, SMC1A, SMC3, SMO, SMOC1, SMPD1, SMS, SNAP25, SNAP29, SNRNP200, SNRPB, SNRPN, SOD1, SON, SOST, SOX10, SOX11, SOX3, SOX5,
SPAST, SPATA7, SPECC1L, SPG11, SPINK5, SPR, SRCAP, SRD5A3, SRGAP1, SRGAP2, SRGAP3, SRP54, SRPX2, SRRM2, SRSF2, SSR4, ST14, STIL, STRA6, STRADA, STS, STT3A, STT3B, STXBP1, SUMF1,
SURF1, SUZ12, SYNGAP1, SYNJ1, SYP, SYT1, TACO1, TAF2, TAF6, TAL1, TANGO2, TAT, TBC1D24, TBCD, TBCE, TBL1XR1, TBL2, TBP, TBR1, TBX1, TBX3, TCF4, TCHP, TCN2, TCTN1,
TCTN2, TCTN3, TDP2, TECR, TERT, TESC, TG, TGFBR2, THOC2, THOC6, THRA, TINF2, TKT, TMCO1, TMEM138, TMEM185A, TMEM216, TMEM231, TMEM237, TMEM240, TMEM67, TMPRSS6, TMTC3, TNFRSF10C, TNIK,
TOPORS, TP53, TPO, TRAIP, TRAPPC11, TRAPPC2, TRAPPC9, TRH, TRIM32, TRIP13, TRMT10A, TRPS1, TSC1, TSC2, TSEN15, TSHR, TSPAN7, TTC8, TTI2, TTR, TUB, TUBA1A, TUBB, TUBB2B, TUBGCP4,
TUBGCP6, TULP1, TUSC3, TWIST1, TWNK, UBE2A, UBE2K, UBE2S, UBE2T, UBE3A, UBE3B, UBR1, UCN, UPF3B, UPK3B, UQCRQ, UROC1, USH1C, USH1G, USH2A, USP11, USP27X, USP9X, VAMP2, VCX,
VCX2, VCX3A, VCX3B, VCY, VLDLR, VPS11, VPS13B, VPS53, VRK1, VWA3B, WASF1, WASHC4, WASHC5, WDPCP, WDR45, WDR62, WDR73, WDR81, WFS1, WNT5A, WT1, WWOX, XIST, XPA, XRCC2,
XRCC4, XYLT1, YAP1, YARS2, YME1L1, YY1AP1, ZBTB16, ZBTB18, ZBTB20, ZBTB24, ZC3H14, ZDHHC9, ZEB2, ZFP57, ZFYVE26, ZIC2, ZMYND11, ZNF148, ZNF385B, ZNF408, ZNF41, ZNF423, ZNF513, ZNF592, ZNF674,
ZNF711, ZNF81, ZSWIM6
